# Endothelial cells, Gastrocnemius muscle

Organism: Mus musculus
Source: singleCellBase
Tissue: Gastrocnemius muscle

Markers, PMID 31462499 (3):
- Col4a1 (collagen, type IV, alpha 1)
- Ctla2a (cytotoxic T lymphocyte-associated protein 2 alpha)
- Igfbp7 (insulin-like growth factor binding protein 7)

Papers: Neutrophils promote tumor resistance to radiation therapy
